TG(16:1(9Z)/22:6(4Z,7Z,10Z,13Z,16Z,19Z)/22:4(7Z,10Z,13Z,16Z))
Homo sapiens, Harmonizome dataset HMDB Metabolites of Enzymes

Link: http://www.hmdb.ca/metabolites/HMDB49042
Set type: metabolite
Association: protein-metabolite associations by manual literature curation
Measurement: association by literature curation

Genes (34):
APOA1, APOA4, APOA5, APOB, APOC3, APOE, CD36, CEL, CES1, CETP, CPT1A, CPT1B, CPT2, DGAT1, DGAT2, LIPA, LIPC, LIPE, LIPF, LIPG, LPL, MGLL, MOGAT1, MOGAT2, MOGAT3,
MTTP, P4HB, PLB1, PNLIP, PNLIPRP1, PNLIPRP2, PNPLA3, PNPLA4, SLC27A1
